PD006129
Homo sapiens, Probes & Drugs

Targets (6):
- F2 (coagulation factor II, thrombin): biochemical pActivity 5.25
- KLKB1 (kallikrein B1): biochemical pActivity 5.57
- PLAT (plasminogen activator, tissue type): biochemical pActivity 5.47
- PLAU (plasminogen activator, urokinase): biochemical pActivity 7.57
- PLG (plasminogen): biochemical pActivity 6.3
- PRSS1 (serine protease 1): biochemical pActivity 7.25
